GIT2
Homo sapiens, miEAA, miRTarBase mature

microRNAs (9):
hsa-miR-124-3p hsa-miR-32-5p hsa-miR-26a-5p hsa-miR-210-3p hsa-miR-19b-3p hsa-miR-92b-3p hsa-miR-92a-3p hsa-miR-218-5p hsa-miR-19a-3p
